transmembrane receptor protein tyrosine kinase activator activity
Bos taurus, Gene Ontology annotations

Binds to and increases the activity of a transmembrane receptor protein tyrosine kinase.

Identifier: GO:0030297
Parent terms: is a protein tyrosine kinase activator activity; is a signaling receptor activator activity
Aspect: molecular function
Evidence codes: IEA electronic annotation

Genes annotated directly: enables, IEA (7):
- HBEGF (heparin binding EGF like growth factor)
- GREM1 (gremlin 1, DAN family BMP antagonist)
- AREG (amphiregulin)
- BTC (betacellulin)
- EREG (epiregulin)
- ANGPT4 (angiopoietin 4)
- DGKQ (diacylglycerol kinase theta)
